linc1458
Mus musculus, miEAA, NPInter mature

microRNAs (5):
- mmu-miR-136-5p
- mmu-miR-323-3p
- mmu-miR-338-3p
- mmu-miR-6539
- mmu-miR-668-3p
